Pathway: coenzyme A biosynthesis
Species: Mus musculus
Database: MouseCyc, ConsensusPathDB

Genes (4):
- Coasy (Coenzyme A synthase)
- Dcakd (dephospho-CoA kinase domain containing)
- Ppcdc (phosphopantothenoylcysteine decarboxylase)
- Ppcs (phosphopantothenoylcysteine synthetase)
